Set: hedgehog receptor activity
Species: Homo sapiens
Database: Harmonizome dataset GO Molecular Function Annotations 2015
Description: Combining with a member of the hedgehog protein family and transmitting the signal across the membrane to initiate a change in cell activity. (Gene Ontology, GO_0008158)
Link: http://amigo.geneontology.org/amigo/term/GO:0008158
Set type: molecular function

Genes (10):
B9D1, DISP1, DISP3, NPC1, NPC1L1, PTCH1, PTCH2, PTCHD1, PTCHD3, PTCHD4
